Organism: Homo sapiens
Source: Human Phenotype Ontology gene annotations

Genes with this phenotype in their diseases (1):
- RLBP1 (retinaldehyde binding protein 1): Bothnia retinal dystrophy (ORPHA:85128, very frequent)

Phenotype: Increased OCT-measured foveal thickness
Identifier: HP:0030618
Parent terms: is a Abnormal OCT-measured foveal thickness
